Curated Gene Ontology annotations of one organism
Evidence codes: IPI physical interaction

protein binding (molecular function, GO:0005515)
- NSP1 (Non-structural protein 1): enables, IPI with UniProtKB:P04637 PMID:23576507; enables, IPI with UniProtKB:Q12933 PMID:23890813

Organism: Rotavirus sp.
